Organism: Homo sapiens
Source: Human Phenotype Ontology gene annotations

Genes with this phenotype in their diseases (27):
- ADSL (adenylosuccinate lyase): adenylosuccinate lyase deficiency (OMIM:103050)
- ATP10A (ATPase phospholipid transporting 10A (putative)): Angelman syndrome due to imprinting defect in 15q11-q13 (ORPHA:411515, frequent)
- CDKL5 (cyclin dependent kinase like 5): Atypical Rett syndrome (ORPHA:3095, occasional)
- CSF1R (colony stimulating factor 1 receptor): brain abnormalities, neurodegeneration, and dysosteosclerosis (OMIM:618476, 1/4)
- DYRK1A (dual specificity tyrosine phosphorylation regulated kinase 1A): DYRK1A-related intellectual disability syndrome (OMIM:614104, 1/6)
- GABBR2 (gamma-aminobutyric acid type B receptor subunit 2): Atypical Rett syndrome (ORPHA:3095, occasional)
- GATAD2B (GATA zinc finger domain containing 2B): severe intellectual disability-poor language-strabismus-grimacing face-long fingers syndrome (OMIM:615074); Severe intellectual disability-poor language-strabismus-grimacing face-long fingers syndrome (ORPHA:363686, occasional)
- GRIN1 (glutamate ionotropic receptor NMDA type subunit 1): neurodevelopmental disorder with or without hyperkinetic movements and seizures, autosomal dominant (OMIM:614254, 2/4)
- MAPT (microtubule associated protein tau): semantic dementia (OMIM:600274); Pick disease (OMIM:172700)
- MBD5 (methyl-CpG binding domain protein 5): intellectual developmental disorder, autosomal dominant 1 (OMIM:156200, 2/2)
- MECP2 (methyl-CpG binding protein 2): Atypical Rett syndrome (ORPHA:3095, occasional)
- NOTCH3 (notch receptor 3): autosomal recessive cerebral arteriopathy with subcortical infarcts and leukoencephalopathy 1 (OMIM:621295, 1/1)
- NOVA2 (NOVA alternative splicing regulator 2): neurodevelopmental disorder with or without autistic features and/or structural brain abnormalities (OMIM:618859, 2/6)
- NTNG1 (netrin G1): Atypical Rett syndrome (ORPHA:3095, occasional)
- OCA2 (OCA2 melanosomal transmembrane protein): Angelman syndrome due to maternal 15q11q13 deletion (ORPHA:98794, frequent)
- PDE2A (phosphodiesterase 2A): intellectual developmental disorder with paroxysmal dyskinesia or seizures (OMIM:619150, 1/2)
- PGAP1 (post-GPI attachment to proteins inositol deacylase 1): intellectual disability, autosomal recessive 42 (OMIM:615802, 1/2)
- PIGS (phosphatidylinositol glycan anchor biosynthesis class S): glycosylphosphatidylinositol biosynthesis defect 18 (OMIM:618143, 1/6)
- PSEN1 (presenilin 1): semantic dementia (OMIM:600274); Pick disease (OMIM:172700)
- SLC6A17 (solute carrier family 6 member 17): Progressive essential tremor-speech impairment-facial dysmorphism-intellectual disability-abnormal behavior syndrome (ORPHA:457212, occasional); intellectual developmental disorder, autosomal recessive 48 (OMIM:616269, 1/5)
- SLC9A6 (solute carrier family 9 member A6): Christianson syndrome (ORPHA:85278, frequent)
- SMC1A (structural maintenance of chromosomes 1A): Atypical Rett syndrome (ORPHA:3095, occasional)
- SNRPN (small nuclear ribonucleoprotein polypeptide N): Angelman syndrome due to imprinting defect in 15q11-q13 (ORPHA:411515, frequent)
- TBC1D2B (TBC1 domain family member 2B): neurodevelopmental disorder with seizures and gingival overgrowth (OMIM:619323, 2/4)
- UBE3A (ubiquitin protein ligase E3A): Angelman syndrome due to maternal 15q11q13 deletion (ORPHA:98794, frequent); Angelman syndrome due to a point mutation (ORPHA:411511, occasional); Angelman syndrome due to imprinting defect in 15q11-q13 (ORPHA:411515, frequent)
- UNC13A (unc-13 homolog A): neurodevelopmental disorder with speech delay, movement abnormalities, and seizures (OMIM:621456, 1/1)
- YWHAZ (tyrosine 3-monooxygenase/tryptophan 5-monooxygenase activation protein zeta): Popov-Chang syndrome (OMIM:618428, 1/7)

Further genes annotated to more specific terms (9):
- GRIK2 (glutamate ionotropic receptor kainate type subunit 2)
- NTNG2 (netrin G2)
- WDR4 (WDR4 tRNA N7-guanosine methyltransferase non-catalytic subunit)
- HSD17B10 (hydroxysteroid 17-beta dehydrogenase 10)
- KICS2 (KICSTOR subunit 2)
- ATRX (ATRX chromatin remodeler)
- GLI3 (GLI family zinc finger 3)
- TTI1 (TELO2 interacting protein 1)
- TELO2 (telomere maintenance 2)

Phenotype: Inappropriate laughter
Laughing that may be excessive and/or inappropriate in context (e.g., laughing at a funeral while others are crying).
Identifier: HP:0000748
Parent terms: is a Social disinhibition
Child terms with annotated genes: Paroxysmal bursts of laughter (12)
